very-long-chain fatty acyl-CoA dehydrogenase activity
Bos taurus, Gene Ontology annotations

Catalysis of the reaction: a very-long-chain 2,3-saturated fatty acyl-CoA + H+ + oxidized [electron-transfer flavoprotein] = a very-long-chain (2E)-enoyl-CoA + reduced [electron-transfer flavoprotein]. A very long-chain fatty acid has an aliphatic tail containing more than 22 carbons.

Identifier: GO:0017099
Synonyms: very long-chain-acyl-CoA dehydrogenase activity; very-long-chain acyl-CoA dehydrogenase activity
Parent terms: is a acyl-CoA dehydrogenase activity
Aspect: molecular function
Evidence codes: IBA biological aspect of ancestor; IEA electronic annotation; ISS sequence or structural similarity

Genes annotated directly (1):
- ACADVL (acyl-CoA dehydrogenase very long chain): enables, IEA; ISS; IBA
